Compound: (S)-4-Carboxy-3-hydroxyphenylglycine
Species: Homo sapiens
Database: Probes & Drugs

Targets (12):
- ALDH1A1 (aldehyde dehydrogenase 1 family member A1): biochemical pActivity 4.55
- CYP2C9 (cytochrome P450 family 2 subfamily C member 9): biochemical pActivity 4.8
- GRM1 (glutamate metabotropic receptor 1): antagonist; biochemical pActivity 5.9; cellular pActivity 4.4
- GRM2 (glutamate metabotropic receptor 2): agonist; biochemical pActivity 4.32
- GRM5 (glutamate metabotropic receptor 5): antagonist; biochemical pActivity 5.6
- HPGD (15-hydroxyprostaglandin dehydrogenase): biochemical pActivity 4.45
- HSD17B10 (hydroxysteroid 17-beta dehydrogenase 10): biochemical pActivity 4.45
- KDM4E (lysine demethylase 4E): biochemical pActivity 4.5
- KMT2A (lysine methyltransferase 2A): biochemical pActivity 4.4
- LEF: biochemical pActivity 4.9
- MEN1 (menin 1): biochemical pActivity 4.4
- TDP1 (tyrosyl-DNA phosphodiesterase 1): biochemical pActivity 4.05
